Set: lin-41
Species: Caenorhabditis elegans
Database: WormEnrichr library PPI Hubs BioGRID 2018
Set type: interaction partners of the named gene

Genes (10):
cpsf-4, emb-1, hcp-3, inx-8, K06H7.1, let-99, npp-4, npp-8, vbh-1, zyg-8
